# Brachydactyly type A2

Organism: Homo sapiens
Source: Enrichr library Rare Diseases AutoRIF Gene Lists
Set type: genes associated with a disease
Resource: https://amp.pharm.mssm.edu/geneshot/

Genes (14):
- FURIN (furin, paired basic amino acid cleaving enzyme)
- GDF5 (growth differentiation factor 5)
- STS (steroid sulfatase)
- BMPR1A (bone morphogenetic protein receptor type 1A)
- GAL (galanin and GMAP prepropeptide)
- ACD (ACD shelterin complex subunit and telomerase recruitment factor)
- BMP2 (bone morphogenetic protein 2)
- SMAD1 (SMAD family member 1)
- STAR (steroidogenic acute regulatory protein)
- ROR2 (ROR family WNT receptor 2)
- BMPR1B (bone morphogenetic protein receptor type 1B)
- MMP3 (matrix metallopeptidase 3)
- NOG (noggin)
- TYR (tyrosinase)
